Organism: Caenorhabditis elegans
Source: WormEnrichr library GO Biological Process AutoRIF
Set type: genes linked to the term through PubMed papers that mention both

Genes (20):
arf-6, dbl-1, hpo-11, drag-1, sma-2, sma-9, tsp-14, gpn-1, unc-129, daf-4, sma-6, unc-130, lin-12, lon-2, unc-40, daf-16, daf-7, unc-53, tsp-12, tsp-21

Set: regulation of BMP signaling pathway (GO:0030510)
